Organism: Homo sapiens
Source: miEAA, miRTarBase mature

microRNAs (1):
- hsa-miR-26b-5p

microRNA set: PRYP4
